GO term: positive regulation of activated T cell proliferation
Species: Homo sapiens
Database: Gene Ontology annotations
Description: Any process that activates or increases the rate or extent of activated T cell proliferation.
Identifier: GO:0042104
Synonyms: positive regulation of activated T lymphocyte proliferation; positive regulation of activated T-cell proliferation; positive regulation of activated T-lymphocyte proliferation; up regulation of activated T cell proliferation; up-regulation of activated T cell proliferation; upregulation of activated T cell proliferation
Parent terms: is a positive regulation of T cell proliferation; is a regulation of activated T cell proliferation
Regulates: positively regulates activated T cell proliferation
Aspect: biological process
Evidence codes: IBA biological aspect of ancestor; IC inferred by curator; IDA direct assay; IEA electronic annotation; IGI genetic interaction; IMP mutant phenotype; ISS sequence or structural similarity; TAS traceable author statement

Genes annotated directly (24):
- AGER (advanced glycosylation end-product specific receptor): involved in, IMP PMID:15944249
- CD24 (CD24 molecule): involved in, IDA PMID:11272271
- EPO (erythropoietin): involved in, IEA
- FADD (Fas associated via death domain): involved in, ISS; IEA
- HHLA2 (HHLA2 member of B7 family): involved in, IDA PMID:23784006
- HMGB1 (high mobility group box 1): involved in, IMP PMID:15944249
- ICOSLG (inducible T cell costimulator ligand): involved in, TAS PMID:11429535; IEA
- IGF1 (insulin like growth factor 1): involved in, IDA PMID:15694994
- IGF2 (insulin like growth factor 2): involved in, IDA PMID:15694994; IBA
- IGFBP2 (insulin like growth factor binding protein 2): involved in, IDA PMID:15694994
- IL12B (interleukin 12B): involved in, IDA PMID:11114383; IDA PMID:1674604
- IL12RB1 (interleukin 12 receptor subunit beta 1): involved in, IDA PMID:11114383
- IL18 (interleukin 18): involved in, IDA PMID:8766574
- IL2 (interleukin 2): acts upstream of or within, IDA PMID:10072077; IDA PMID:1830926
- IL23A (interleukin 23 subunit alpha): involved in, IDA PMID:11114383
- IL23R (interleukin 23 receptor): involved in, IC PMID:11114383
- IL2RA (interleukin 2 receptor subunit alpha): involved in, IBA
- MIR21 (microRNA 21): involved in, IGI with RNAcentral:URS00005165DA_9606 PMID:22387553
- MIR30B (microRNA 30b): involved in, IGI with RNAcentral:URS000039ED8D_9606 PMID:22387553
- PPP3CA (protein phosphatase 3 catalytic subunit alpha): involved in, ISS
- PYCARD (PYD and CARD domain containing): involved in, ISS; IEA
- SLAMF1 (signaling lymphocytic activation molecule family member 1): involved in, IEA
- TMIGD2 (transmembrane and immunoglobulin domain containing 2): involved in, IDA PMID:23784006
- TNFSF9 (TNF superfamily member 9): involved in, IBA

Complexes and other annotated entities (1):
- hsa-miR-155-5p: involved in, IGI with RNAcentral:URS000039ED8D_9606 PMID:22387553
